Organism: Mus musculus
Source: TransmiR v3, ChIP-seq

Level 1: binding at a predicted promoter (101):
mmu-let-7e, mmu-mir-101c, mmu-mir-10b, mmu-mir-1197, mmu-mir-12178, mmu-mir-12191, mmu-mir-12192, mmu-mir-12197, mmu-mir-122, mmu-mir-12204, mmu-mir-122b, mmu-mir-125a, mmu-mir-1264, mmu-mir-128-2, mmu-mir-1298, mmu-mir-138-2, mmu-mir-143, mmu-mir-145a, mmu-mir-187, mmu-mir-1893, mmu-mir-1911, mmu-mir-1912, mmu-mir-1942, mmu-mir-1945, mmu-mir-1966,
mmu-mir-1969, mmu-mir-1970b, mmu-mir-2139, mmu-mir-218-1, mmu-mir-219a-1, mmu-mir-21a, mmu-mir-224, mmu-mir-26a-2, mmu-mir-299a, mmu-mir-3074-2, mmu-mir-3088, mmu-mir-323, mmu-mir-329, mmu-mir-3552, mmu-mir-378c, mmu-mir-379, mmu-mir-380, mmu-mir-3964, mmu-mir-411, mmu-mir-448, mmu-mir-449a, mmu-mir-449b, mmu-mir-449c, mmu-mir-452, mmu-mir-466f-4,
mmu-mir-484, mmu-mir-497b, mmu-mir-5104b, mmu-mir-5106, mmu-mir-5112, mmu-mir-5114, mmu-mir-5119, mmu-mir-5126, mmu-mir-5129, mmu-mir-5136, mmu-mir-546, mmu-mir-5615-1, mmu-mir-5620, mmu-mir-5623, mmu-mir-5627, mmu-mir-6236, mmu-mir-6335, mmu-mir-6344, mmu-mir-6349, mmu-mir-6359, mmu-mir-6374, mmu-mir-6540, mmu-mir-686, mmu-mir-688, mmu-mir-6899,
mmu-mir-6918, mmu-mir-6921, mmu-mir-6922, mmu-mir-6926, mmu-mir-6930, mmu-mir-6932, mmu-mir-6944, mmu-mir-695, mmu-mir-6956, mmu-mir-6958, mmu-mir-6973a, mmu-mir-6983, mmu-mir-7023, mmu-mir-7027, mmu-mir-7036a, mmu-mir-7060, mmu-mir-7092, mmu-mir-7224, mmu-mir-758, mmu-mir-759, mmu-mir-764, mmu-mir-7655, mmu-mir-7676-1, mmu-mir-7676-2, mmu-mir-8107,
mmu-mir-99b

Level 2: binding at a promoter supported by high-throughput data (115):
mmu-let-7a-1, mmu-let-7d, mmu-let-7f-1, mmu-let-7f-2, mmu-mir-101b, mmu-mir-103-2, mmu-mir-1191a, mmu-mir-1291, mmu-mir-1306, mmu-mir-1839, mmu-mir-1843b, mmu-mir-1892, mmu-mir-1894, mmu-mir-1929, mmu-mir-1938, mmu-mir-1947, mmu-mir-1949, mmu-mir-1957a, mmu-mir-1960, mmu-mir-1967, mmu-mir-1981, mmu-mir-1982, mmu-mir-199a-1, mmu-mir-207, mmu-mir-22,
mmu-mir-3058, mmu-mir-3062, mmu-mir-3064, mmu-mir-3066, mmu-mir-3077, mmu-mir-3084-1, mmu-mir-3084-2, mmu-mir-3094, mmu-mir-3099, mmu-mir-30a, mmu-mir-30c-1, mmu-mir-30c-2, mmu-mir-30e, mmu-mir-3113, mmu-mir-320, mmu-mir-335, mmu-mir-3535, mmu-mir-3618, mmu-mir-423, mmu-mir-491, mmu-mir-5121, mmu-mir-5122, mmu-mir-5125, mmu-mir-5133, mmu-mir-5134,
mmu-mir-5618, mmu-mir-6371, mmu-mir-6400, mmu-mir-664, mmu-mir-677, mmu-mir-6910, mmu-mir-692-2, mmu-mir-692-3, mmu-mir-6925, mmu-mir-6928, mmu-mir-6945, mmu-mir-6951, mmu-mir-6952, mmu-mir-6954, mmu-mir-6959, mmu-mir-6965, mmu-mir-6967-1, mmu-mir-6967-2, mmu-mir-6968, mmu-mir-6975, mmu-mir-6979, mmu-mir-6986, mmu-mir-6988, mmu-mir-6990, mmu-mir-6997,
mmu-mir-7002, mmu-mir-7006, mmu-mir-7015, mmu-mir-7020, mmu-mir-7021, mmu-mir-7024, mmu-mir-7026, mmu-mir-7036b, mmu-mir-704, mmu-mir-7046, mmu-mir-7053, mmu-mir-7068, mmu-mir-7069, mmu-mir-7079, mmu-mir-7081, mmu-mir-7082, mmu-mir-7090, mmu-mir-7116, mmu-mir-7238, mmu-mir-744, mmu-mir-7578, mmu-mir-761, mmu-mir-7647, mmu-mir-7648, mmu-mir-7650,
mmu-mir-7652, mmu-mir-7661, mmu-mir-7662, mmu-mir-7663, mmu-mir-7665, mmu-mir-7670, mmu-mir-7674, mmu-mir-7682, mmu-mir-7a-1, mmu-mir-8093, mmu-mir-8094, mmu-mir-8101, mmu-mir-8102, mmu-mir-8114, mmu-mir-98

Transcription factor: Fgfr1 (fibroblast growth factor receptor 1)
